# ELK3 (ETS transcription factor ELK3)

Organism: Homo sapiens
Source: ChEA3 tissue library, endocrine glands
Content: genes co-expressed with the factor in samples of this tissue

Co-expressed genes (299):
AGRN, SMAD3, LOXL2, RCC2, TGM2, RAI14, LAMB3, LRRC20, PHC2, BNC1, ALPK2, TAF5L, POPDC3, PKM, TRAM2, BCL9L, RCN1, RASA3, CD44, LYPD6, TOR4A, MICAL2, RUNX2, GALNT14, MARVELD1,
ADSS2, HMGA1, EPHA2, TOX2, S100A16, ELFN2, ARAP3, UBASH3B, CDCP1, RPLP0, MGAT5B, EIF2S3, RP11-564D11.3, BASP1, WNT7B, PLEC, NCBP2, S1PR5, ARL4C, NEK6, SLCO4A1, NUS1P2, CYP2J2, CDC25B, ZNF598,
RRAS2, TTYH3, COTL1, PLK2, CEP170, SAPCD2, TPM1, KCNMA1, SHC1, NCAPD2, SIRPB1, TRNP1, CCT4, USP10, WDFY1, PSMD3, RP11-381E24.1, SP140, TBC1D2, FOSL1, IPO7, IKBIP, ANKRD18B, WNT10B, UXS1,
GOLGA2P7, TMEM92, XPOT, LGR5, MYO1B, NUP188, SLC16A3, SIRPD, MGLL, ODAD2, EVC, ATXN2L, ZNF217, RPS2P5, KPNB1, G6PD, SEPTIN10, SH3KBP1, TFAP2A, FJX1, EHBP1L1, ACTR2, HMGA1P1, FLNA, EXT1,
NKX3-2, TFDP1, MARCHF4, LAYN, CHRDL1, KRT79, RP11-697E2.6, TUBB, AC013444.1, RPUSD1, PTPN14, ACTN1, CAD, JPT2, ZIC2, CSK, VARS1, KRT81, ZFP69B, ALDH1A3, FBXL19, CCND1, TMPO, TLL2, CNIH2,
MYH16, TWF1, HDGF, DVL1, PFKP, INTS8, ANKRD18EP, LFNG, CKAP4, ASPHD2, MTHFD1L, SLC17A3, TUBA1C, API5, ZBTB18, RP11-356M20.1, LBR, SERPINB7, NLRP3P1, OGFRL1, SCARA3, ZNF488, HNRNPU, TCF19, PA2G4,
NKX2-5, UCK2, PTDSS1, AIDA, ITGA3, CSE1L, DCDC2, TCF3, BCO1, PTGES3, MCMBP, EPRS1, FGF2, TMX3, GBX2, POLR3G, DSTNP1, MRGBP, SLC7A5, DPYSL3, DNASE1L1, MKI67, S100A3, ARHGAP23, WNT5B,
SEMA4B, CHSY3, ACTBL2, TRAM1, EGFR, WSCD1, RP11-146E13.5, MPZL1, TM4SF19-DYNLT2B, SERTAD4, TMED6, PSMD2, WNT5A, PDCD1LG2, SLC1A5, FXYD5, IRAK1, SACK1D, PHLDA1, ENG, RNF26, SEPTIN2, NOLC1, UBTD1, CTDNEP1,
CHD1L, LY6K, SLC20A1, AC004231.7, CSNK2A1, RP5-903E17.2, CPNE7, IGSF23, AC125634.1, BOP1, ARHGAP29, GFI1, SF3A3, TM4SF18, PLOD2, G3BP1, ERLIN1, NIBAN2, PRRG1, TIMP2, DHX9, SLC35F3, NECTIN1, ARHGAP11A, TSPAN4,
SKA3, COL7A1, BICD1, MYPOP, OSCAR, NYX, RP13-644M16.5, PYGB, NIBAN1, TUBB6, DRAP1, CIMIP2C, NKRF, GPR55, CARS1, AJAP1, MPRIP, NOP14, KCMF1, APOBEC3B, TENT4A, WWTR1, MAP4K4, ANXA6, PMEPA1,
ADAMTS3, PLEKHA6, TAS2R2, EHD1, KAAG1, BTBD16, RP4-576H24.2, HAVCR1, MSANTD3, ETS1, FAM209B, PTPN1, RP11-1166P10.1, ZNF860, SLC7A1, SQOR, MAPKAP1, MEAK7, LL0XNC01-116E7.1, DESI2, CHST14, RP11-49I11.2, IL12A, SLC6A6, RIC8A,
EIF3B, PLPP4, CARM1, RGS20, NPM1, LRRC8C, MGAT4B, MAP4, LMNB1, B4GALNT1, ANKRD20A1, TM4SF1, TMEM250, METAP1, LMNB2, EEF1D, TRIM28, PTMA, PAX2, ANKRD33B, MDC1, SPOCK1, BEND4, SMC3
